Relations of Homo sapiens SLC5A2 in MSigDB transcription factor motif sets, through Pathway Commons

SLC5A2 has its expression controlled by CRX; FOXO4; HNF1A; HNF4A; JUN; MAZ; PITX2; TEAD1.